# ZNF682 (zinc finger protein 682)

Organism: Homo sapiens
Source: ChEA3 tissue library, adipose
Content: genes co-expressed with the factor in samples of this tissue

Co-expressed genes (300):
MFSD8, NR2C1, ABCA11P, TEX56P, TMEM168, CD46, FBXO3, CD164, AC069282.6, ZRANB2, TRMT13, SEPSECS, ZNF449, FANCL, ZDHHC17, PCMTD2, MDFIC, ZNF224, ORMDL1, DCUN1D4, TIA1, LRRC39, SACM1L, ATG14, USPL1,
PJVK, RNF146, ANAPC4, ZNF10, CRYGS, SRSF11, RP11-278C7.1, SNRNP48, TTC32, CAV2, PLEKHF2, CBR4, NHLRC3, RBM26, RWDD3, ERMARD, POLI, EOGT, CASD1, RNF170, RABL3, CMPK1, POLR3F, UBA5, MTERF2,
CGGBP1, ZNF25, ZNF204P, VCPKMT, SERINC1, ZBTB14, ODR4, TRAPPC6B, CAV1, GABPA, PCMTD1, ZNF540, METTL14, RFXAP, ZNF700, ARHGAP42, CCDC82, SCML1, TSNAX, UGP2, CRBN, CTC-559E9.6, SEPTIN2, BNIP2, TTC33,
SLC25A36, FAR1, CEP120, RAB33B, NEK3, CEBPG, FHIP2A, SLC35A1, UFL1, SEC62, AKAP7, LIG4, THOC1, SAR1A, VAMP4, PHF10, LRRIQ3, FAM107B, ARGLU1, ZNF84, NUDT12, SH3YL1, TMEM167B, SAXO6, IKZF5,
OSTM1, TTC14, LEPROT, DYNC1LI2, ADAT2, CEP57, UPF3B, KLHDC1, TBC1D15, ABHD3, FBXL3, TARBP1, KATNBL1, H2AZ2, UBXN4, TSN, RNFT1, CHMP2B, SREK1IP1, TRIM60P18, DORIP1, CCDC39, TAF9B, ZNF326, OTUD6B,
SLC46A3, EEF1AKMT2, ECM2, LIMA1, C4orf33, BCAP29, OXR1, ZMYM6, ASPH, WBP4, ZDHHC6, FYTTD1, HMGB1, UBL3, DPY19L2, PCNP, ZNF680, RNF141, SENP6, CNOT8, PPP6C, CCNT2, LRRC40, CEP44, SH3GLB1,
TRAPPC13, TUBE1, SLU7, ZMAT1, RCBTB2, HBP1, CEPT1, METTL4, ANKRD49, RMDN1, CREBZF, ZSCAN9, C11orf58, HNMT, FAM8A1, KRABD4, IQCB1, MORF4L1, LUC7L3, ATPSCKMT, LANCL1, TSPAN12, LMBRD1, ZNF83, SPIN3,
ARL15, AIDA, GOLGA8J, FPGT, LUC7L2, ADGRL4, DYNLT3, GPR160, TENT2, SS18L1, GNRH1, PRKAA1, IMPG1, LRRC34, RIMKLB, CREBL2, DDHD2, ERCC5, MARCHF7, CDRT4, TLCD4-RWDD3, ZNF441, SCP2, RHOQ, LPGAT1,
ANGEL2, CAPZA2, MGST1, PNISR, MTF2, MMD, PSMC6, TRMT10A, FMO4, NEK7, RTN4, CDV3, ANKRD46, MED7, TM9SF3, ATF2, ENPP4, SEPTIN10, CDC16, IGIP, CRYZL1, ANKRD29, SRP9, SF3B1, YTHDC2,
SH3BGRL2, VAMP7, EMC2, NPY5R, ACTR6, STX7, IFNGR1, REEP5, ZNF181, ZMYND11, FYRD1, EIF4E3, CHURC1, PGRMC2, ZNF117, NDUFA5, ZNF24, USP12, VAMP3, THAP12, CCDC50, SRSF8, CALM1, MYCT1, FAM133B,
LPAR6, CCDC121, NR1D2, PPP3R1, UBA2, MAPK8, PYROXD1, STX12, ABCA5, UACA, SKAP2, PDCD6IP, DPP8, BDH2, C21orf140, NDFIP1, ELMOD2, ZDHHC21, PON2, TTF1, LRRC70, RNF14, RCOR3, ZNF738, GNG2,
NCBP2, RNF13, HSDL1, RIOK3, OCIAD1, LRRCC1, SLC25A27, KRCC1, PALMD, SYPL1, CH17-258A22.4, RP11-488L18.4, RPP30, MBTD1, XPA, CERT1, CD36, PPP2R5C, OGA, YWHAZ, FRA10AC1, NXT2, PRP4K, CCDC14, SELENOP
